FOXP2 (forkhead box P2)
Homo sapiens, TFLink, small-scale evidence

Targets (7):
- CNTNAP2 (contactin associated protein 2): chromatin immunoprecipitation assay, inferred by curator [HTRI, TRRUST]; PMID 18987363, 18987364, 29087512, 19582487, 22900683
- SRPX (sushi repeat containing protein X-linked): chromatin immunoprecipitation assay, inferred by curator [GTRD, TRRUST]; PMID 29087512, 20858596, 27924024
- NKX2-1 (NK2 homeobox 1): inferred by curator [TRRUST]; PMID 29087512, 18239190
- MET (MET proto-oncogene, receptor tyrosine kinase): chromatin immunoprecipitation assay, inferred by curator [ReMap, TRRUST]; PMID 29087512, 29126285, 21832174
- SLTM (SAFB like transcription modulator): chromatin immunoprecipitation assay, inferred by curator [ReMap, TRRUST]; PMID 29087512, 29126285, 21832174
- SRPX2 (sushi repeat containing protein X-linked 2): chromatin immunoprecipitation assay, inferred by curator [GTRD, TRRUST]; PMID 29087512, 20858596, 27924024, 21711233
- PLAUR (plasminogen activator, urokinase receptor): chromatin immunoprecipitation assay, inferred by curator [HTRI, TRRUST]; PMID 29087512, 20858596, 22900683, 21711233
